GO term: amine transmembrane transporter activity
Species: Aspergillus nidulans FGSC A4
Database: Gene Ontology annotations
Description: Enables the transfer of amines, including polyamines, from one side of a membrane to the other. Amines are organic compounds that are weakly basic in character and contain an amino (-NH2) or substituted amino group.
Identifier: GO:0005275
Synonyms: amine/polyamine transmembrane transporter activity; amino acid-polyamine transmembrane transporter activity
Parent terms: is a transmembrane transporter activity
Aspect: molecular function
Evidence codes: IBA biological aspect of ancestor; IEA electronic annotation

Genes annotated directly (1):
- ANIA_02707 (uncharacterized protein): enables, IBA; IEA
